Gene list: regulation of platelet activation
Species: Homo sapiens
Database: Harmonizome dataset GO Biological Process Annotations 2015
Description: Any process that modulates the rate or frequency of platelet activation. Platelet activation is a series of progressive, overlapping events triggered by exposure of the platelets to subendothelial tissue. (Gene Ontology, GO_0010543)
Link: http://amigo.geneontology.org/amigo/term/GO:0010543
Set type: biological process

Genes (28):
ADAMTS18 ALOX12 APOE C1QTNF1 DMTN F2 FCER1G GP5 HRG LYN NOS3 PDGFA PDGFB PDGFRA PDPN PLEK PRKCA PRKCD PRKCQ PRKG1 PTPRJ SELP SERPINE2 SYK TEC
THBD TLR4 UBASH3B
